Macrophage, Bone marrow, Acute Myeloid Leukemia
Mus musculus, CellMarker 2.0

Cell Ontology: CL:0000235
Papers: Dissecting the early steps of MLL induced leukaemogenic transformation using a mouse model of AML. Nature communications 2020 (PMID 32179751)
Tissue: Bone marrow
Condition: Acute Myeloid Leukemia

Marker genes (1):
- Adgre1 (adhesion G protein-coupled receptor E1): reported as F4/80; experiment (PMID 32179751)
